Organism: Candidozyma auris
Source: Gene Ontology annotations
Aspect: biological process
Evidence codes: IEA electronic annotation

Genes annotated directly (3):
- B9J08_002774: acts upstream of or within, IEA
- B9J08_004512: acts upstream of or within, IEA
- B9J08_003869: acts upstream of or within, IEA

GO term: intracellular copper ion homeostasis
A homeostatic process involved in the maintenance of a steady state level of copper ions within a cell.
Identifier: GO:0006878
Synonyms: cellular copper ion homeostasis
Parent terms: is a intracellular monoatomic cation homeostasis; is a copper ion homeostasis
